Disease: cold-induced sweating syndrome 3
Species: Rattus norvegicus
Database: Rat Genome Database disease ontology annotations
Description: A cold-induced sweating syndrome that has material basis in homozygous mutation in the KLHL7 gene on chromosome 7p15.
Identifier: DOID:0080331
Synonyms: CISS3; Crisponi/cold-induced sweating syndrome 3; PERCHING; PERCHING syndrome
Parent terms: is a cold-induced sweating syndrome
Evidence codes: ISO sequence orthology

Genes annotated directly (1):
- Klhl7 (kelch-like family member 7): ISO from OMIM; ISO from ClinVar PMID:18414213
